Compounds and their targets, Probes & Drugs
Organism: Homo sapiens

PD137295: PDK1 (covalent; biochemical pActivity 5.62)
PD137042: PDK1 (covalent; biochemical pActivity 5.73)
PD137050: PDK1 (covalent; biochemical pActivity 5.77)
PD137296: PDK1 (covalent; biochemical pActivity 5.84)
PD137038: PDK1 (covalent; biochemical pActivity 6.15)
PD137293: PDK1 (covalent; biochemical pActivity 6.21)
PD137051: PDK1 (covalent; biochemical pActivity 6.22)
PD137031: PDK1 (covalent; biochemical pActivity 6.23)
PD137035: PDK1 (covalent; biochemical pActivity 6.23)
PD137294: PDK1 (covalent; biochemical pActivity 6.32)
PD137303: PDK1 (covalent; biochemical pActivity 6.46)
PD137298: PDK1 (covalent; biochemical pActivity 6.54)
PD137304: PDK1 (covalent; biochemical pActivity 6.58)
PD137032: PDK1 (covalent; biochemical pActivity 6.61)
PD137289: PDK1 (covalent; biochemical pActivity 6.66)
PD137039: PDK1 (covalent; biochemical pActivity 6.77)
PD137047: PDK1 (covalent; biochemical pActivity 6.79); FBP1 (covalent)
PD137049: PDK1 (covalent; biochemical pActivity 6.86); FBP1 (covalent; biochemical pActivity 6.33)
PD137045: PDK1 (covalent; biochemical pActivity 6.89)
PD137300: PDK1 (covalent; biochemical pActivity 6.9)
PD137306: PDK1 (covalent; biochemical pActivity 6.92)
PD137290: PDK1 (covalent; biochemical pActivity 6.95)
PD137301: PDK1 (covalent; biochemical pActivity 6.96)
PD137302: PDK1 (covalent; biochemical pActivity 6.96); FBP1 (covalent)
PD137046: PDK1 (covalent; biochemical pActivity 7.0)
PD137305: PDK1 (covalent; biochemical pActivity 7.02)
PD137030: PDK1 (covalent; biochemical pActivity 7.05)
PD137036: PDK1 (covalent; biochemical pActivity 7.07)
PD137291: PDK1 (covalent; biochemical pActivity 7.14)
PD137034: PDK1 (covalent; biochemical pActivity 7.22)
PD137043: PDK1 (covalent; biochemical pActivity 7.49); FBP1 (covalent)
PD004282: PDK2 (biochemical pActivity 5.7)
JTT-251: PDK2 (cellular pActivity 8.32); PDK1 (cellular pActivity 8.25)
PD134194: PDK3 (biochemical pActivity 5.11); PDK2 (biochemical pActivity 5.89); PDK1 (covalent; biochemical pActivity 7.28)
PD134192: PDK3 (biochemical pActivity 5.53); PDK1 (covalent; biochemical pActivity 7.29); PDK2 (biochemical pActivity 6.15)
PDHK-IN-4: PDK4 (biochemical pActivity 7.91); PDK2 (biochemical pActivity 8.29)
PD194067: PDPK1 (activator; covalent)
PD195565: PDPK1 (activator; covalent)
PS 48: PDPK1 (biochemical pActivity 4.01)
DAP: PDPK1 (biochemical pActivity 4.29); GDA (biochemical pActivity 5.73)
